keratoconjunctivitis
Mus musculus, Mouse Genome Informatics, Mammalian Phenotype annotations of single-gene genotypes

inflammation of the conjunctiva and cornea

Identifier: MP:0006194
Parent terms: is a eye inflammation
Child terms with annotated genes: keratoconjunctivitis sicca (5)

Genes whose perturbation gives this phenotype (1):
- Tgfa (transforming growth factor alpha): Tgfa<wa1>/Tgfa<wa1> PMID:13358719

Further genes annotated to more specific terms (5):
Crsl, Ctnnb1, Nrtn, Chd7, Lmna
